Organism: Caenorhabditis elegans
Source: Gene Ontology annotations
Aspect: cellular component
Evidence codes: IBA biological aspect of ancestor; IEA electronic annotation

Genes annotated directly (5):
- dib-1 (Thioredoxin-like protein): part of, IBA; IEA
- prp-8 (Pre-mRNA-splicing factor 8 homolog): part of, IBA; IEA
- snrp-200 (U5 small nuclear ribonucleoprotein 200 kDa helicase): part of, IEA
- snrp-40.1 (U5 small nuclear ribonucleoprotein 40 kDa protein): part of, IEA
- teg-1 (GYF domain-containing protein): part of, IEA; IBA

Genes annotated directly: part of, IBA (9):
F10B5.2, F40F8.11, prp-18, snr-1, snr-2, snr-3, snr-4, snr-6, snr-7

GO term: U5 snRNP
A ribonucleoprotein complex that contains small nuclear RNA U5, a heptameric ring of Sm proteins, as well as several proteins that are unique to the U5 snRNP, most of which remain associated with the U5 snRNA both while the U5 snRNP is free or assembled into a series of spliceosomal complexes.
Identifier: GO:0005682
Synonyms: snRNP U5
Parent terms: is a spliceosomal snRNP complex
